Organism: Homo sapiens
Source: DISEASES (Jensen lab), knowledge channel; confidence from 1 to 5

Genes annotated directly: confidence 4, UniProtKB-KW (12):
PTGDR TBX21 DENND1B CDHR3 NPSR1 ADAM33 CHI3L1 IRAK3 PLA2G7 DPP10 MUC7 ORMDL3

Term: ICD10:J45
